# digestive tract morphogenesis

Organism: Caenorhabditis elegans
Source: Gene Ontology annotations
Aspect: biological process
Evidence codes: IMP mutant phenotype

The process in which the anatomical structures of the digestive tract are generated and organized. The digestive tract is the anatomical structure through which food passes and is processed.

Genes annotated directly (3):
- dsh-2 (DiSHevelled related): involved in, IMP PMID:19389360
- egl-15 (Myoblast growth factor receptor egl-15;receptor protein-tyrosine kinase): involved in, IMP PMID:20004187
- vang-1 (Vang-like protein): involved in, IMP PMID:20004187

Further genes annotated to more specific terms (30):
- wsp-1 (CRIB domain-containing protein)
- gex-3 (Membrane-associated protein gex-3)
- mom-2 (Protein mom-2)
- let-653 (Protein let-653)
- let-418 (Protein let-418)
- mom-1 (Protein-serine O-palmitoleoyltransferase porcupine)
- sup-37 (C2H2-type domain-containing protein)
- mig-14 (Protein wntless homolog)
- ubc-18 (Ubiquitin-conjugating enzyme E2 ubc-18)
- efl-1 (E2F/DP family winged-helix DNA-binding domain-containing protein)
- lin-53 (putative histone-binding protein lin-53)
- let-413 (PDZ domain-containing protein;Protein Scribble homolog let-413)
- toca-2 (Transducer of Cdc42-dependent actin assembly protein 2 homolog)
- mes-1 (Protein mes-1)
- lin-35 (Retinoblastoma-like protein homolog lin-35)
- mig-5 (Segment polarity protein dishevelled homolog mig-5)
- wts-1 (Serine/threonine-protein kinase WARTS homolog)
- ifc-2 (IF rod domain-containing protein;Intermediate Filament, C;Intermediate filament protein ifc-2)
- mom-5 (Protein mom-5)
- toca-1 (Transducer of Cdc42-dependent actin assembly protein 1 homolog)
- lin-36 (Protein lin-36)
- lin-37 (uncharacterized protein)
- umps-1 (Orotidine 5'-phosphate decarboxylase)
- mab-9 (T-box protein 12)
- src-1 (Tyrosine protein-kinase src-1)
- lin-48 (Transcription factor ovo-like homolog lin-48)
- apr-1 (Adenomatous polyposis coli protein;Adenomatous polyposis coli protein-related protein 1)
- wve-1 (WH2 domain-containing protein;Wiskott-Aldrich syndrome protein family member)
- hda-1 (Histone deacetylase 1)
- mom-4 (Mitogen-activated protein kinase kinase kinase mom-4)

Identifier: GO:0048546
Synonyms: alimentary canal morphogenesis; digestive tube morphogenesis; gastrointestinal tract morphogenesis
Parent terms: is a tube morphogenesis; part of digestive tract development
Child terms with annotated genes: hindgut morphogenesis (2); embryonic digestive tract morphogenesis (27); ectodermal digestive tract morphogenesis (6); post-embryonic digestive tract morphogenesis (2)
